# Bile acid and bile salt metabolism

Organism: Homo sapiens
Source: Harmonizome dataset Reactome Pathways 2014
Set type: pathway

Genes (35):
AMACR AKR1C3 FABP6 CH25H CYP7B1 ABCC3 ACOX2 SLC10A1 SLCO1B1 HSD3B7 AKR1D1 HSD17B4 AKR1C4 BAAT AKR1C2 ACOT8 ALB SLC10A2 SLCO1B3 CYP8B1 SLCO1A2 NCOA1 NCOA2 SLC27A5 CYP7A1
NR1H4 CYP46A1 AKR1C1 SCP2 PTGIS RXRA SLC27A2 CYP27A1 ABCB11 CYP39A1

Link: http://www.reactome.org/PathwayBrowser/#/R-HSA-194068
